sarcomatoid
Homo sapiens, Harmonizome dataset GeneRIF Biological Term Annotations

Set type: biological term
Association: gene-biological term associations from literature-supported statements describing functions of genes
Measurement: association by literature curation

Genes (24):
- ALK (ALK receptor tyrosine kinase)
- B2M (beta-2-microglobulin)
- BAP1 (BRCA1 associated deubiquitinase 1)
- CD274 (CD274 molecule)
- CD99 (CD99 molecule (Xg blood group))
- CDKN2A (cyclin dependent kinase inhibitor 2A)
- EGFR (epidermal growth factor receptor)
- EML4 (EMAP like 4)
- EPAS1 (endothelial PAS domain protein 1)
- GATA3 (GATA binding protein 3)
- HIF1A (hypoxia inducible factor 1 subunit alpha)
- KRAS (KRas proto-oncogene, GTPase)
- MME (membrane metalloendopeptidase)
- MUC1 (mucin 1, cell surface associated)
- NAPSA (napsin A aspartic peptidase)
- NKX2-1 (NK2 homeobox 1)
- PAX8 (paired box 8)
- PDGFRB (platelet derived growth factor receptor beta)
- PDPN (podoplanin)
- PTCH1 (patched 1)
- S100A1 (S100 calcium binding protein A1)
- SNAI1 (snail family transcriptional repressor 1)
- TP63 (tumor protein p63)
- UCHL1 (ubiquitin C-terminal hydrolase L1)
